Organism: Homo sapiens
Source: DisGeNET, all sources
Class: Finding

Score 0.1 to 0.3 (9):
ABCB7, ATP2B3, ITPR1, CAMTA1, CWF19L1, FRMD4A, ATCAY, DNAJC19, NADK2

Disease: Nonprogressive cerebellar ataxia
UMLS: C1845029
